Organism: Schizosaccharomyces pombe
Source: PomBase single-locus phenotype annotations

Genes whose perturbation gives this phenotype (2):
- zhf1 (ER zinc importer, CDF family, Zhf1): zhf1delta (deletion, Substance quantification) PMID:18637840
- zrt1 (high-affinity Zn(2+) transporter Zrt1): zrt1delta (deletion, Substance quantification) PMID:24003116; zrt1delta (deletion, Substance quantification) PMID:18203864; zrt1delta (deletion, Substance quantification) PMID:29529046; 2 more

Phenotype: decreased cellular zinc level
A cell phenotype observed in the vegetative growth phase of the life cycle in which the amount of zinc ion measured in a cell is lower than normal.
Identifier: FYPO:0001534
Synonyms: decreased cellular zinc ion level; decreased cellular zinc level during vegetative growth; reduced cellular zinc level
Parent terms: is a decreased level of substance in cell during vegetative growth
Child terms with annotated genes: decreased cytosolic zinc level (1)
